Organism: Homo sapiens
Source: miEAA, NPInter mature

microRNAs (2):
hsa-miR-4261, hsa-miR-4303

microRNA set: APOA1
